MP_WAVY_TAIL
Mus musculus, MSigDB 2026.2.Mm, Mammalian Phenotype Ontology

undulations or a sinusoidal shape of the tail

Exact source: MP:0013179

Members (6):
Clec16a Fgfr3 Lamb1 Mkx Pax1 Prickle1
